Organism: Mus musculus
Source: Enrichr library MGI Mammalian Phenotype 2017
Set type: genes associated with a phenotype

Genes (58):
- Abcb1b (ATP-binding cassette, sub-family B member 1B)
- Bhlhe40 (basic helix-loop-helix family, member e40)
- Btk (Bruton agammaglobulinemia tyrosine kinase)
- Cabin1 (calcineurin binding protein 1)
- Ccr7 (C-C motif chemokine receptor 7)
- Ccr4 (C-C motif chemokine receptor 4)
- Col17a1 (collagen, type XVII, alpha 1)
- Ctse (cathepsin E)
- Cxcr2 (C-X-C motif chemokine receptor 2)
- Dck (deoxycytidine kinase)
- Dsg4 (desmoglein 4)
- Efhd2 (EF hand domain containing 2)
- Enpp3 (ectonucleotide pyrophosphatase/phosphodiesterase 3)
- Fasl (Fas ligand)
- Fcer1g (Fc receptor, IgE, high affinity I, gamma polypeptide)
- Flg (filaggrin)
- Foxp3 (forkhead box P3)
- Ifitm1 (interferon induced transmembrane protein 1)
- Ifng (interferon gamma)
- Ikzf3 (IKAROS family zinc finger 3)
- Il10 (interleukin 10)
- Il13ra2 (interleukin 13 receptor, alpha 2)
- Il2 (interleukin 2)
- Il21r (interleukin 21 receptor)
- Il2rb (interleukin 2 receptor, beta chain)
- Il4ra (interleukin 4 receptor, alpha)
- Il6st (interleukin 6 signal transducer)
- Jak3 (Janus kinase 3)
- Lat (linker for activation of T cells)
- Lcp2 (lymphocyte cytosolic protein 2)
- Lepr (leptin receptor)
- Lpar2 (lysophosphatidic acid receptor 2)
- Lyn (Lyn proto-oncogene, Src family tyrosine kinase)
- Mmp9 (matrix metallopeptidase 9)
- Myd88 (myeloid differentiation primary response gene 88)
- Nfatc2 (nuclear factor of activated T cells, cytoplasmic, calcineurin dependent 2)
- Nfkb1 (nuclear factor of kappa light polypeptide gene enhancer in B cells 1, p105)
- Nfkbia (nuclear factor of kappa light polypeptide gene enhancer in B cells inhibitor, alpha)
- Nfkbiz (nuclear factor of kappa light polypeptide gene enhancer in B cells inhibitor, zeta)
- Nipal3 (NIPA-like domain containing 3)
- Pik3cd (phosphatidylinositol-4,5-bisphosphate 3-kinase catalytic subunit delta)
- Ppia (peptidylprolyl isomerase A)
- Ptpn22 (protein tyrosine phosphatase, non-receptor type 22 (lymphoid))
- Rabgef1 (RAB guanine nucleotide exchange factor (GEF) 1)
- Rasgrp1 (RAS guanyl releasing protein 1)
- Relb (Relb proto-oncogene, NFKB subunit)
- Retnlb (resistin like beta)
- Rora (RAR-related orphan receptor alpha)
- Runx3 (runt related transcription factor 3)
- Sema4b (sema domain, immunoglobulin domain (Ig), transmembrane domain (TM) and short cytoplasmic domain, (semaphorin) 4B)
- Siae (sialic acid acetylesterase)
- Stat6 (signal transducer and activator of transcription 6)
- Tcra (T cell receptor alpha chain)
- Tmem79 (transmembrane protein 79)
- Tnfrsf21 (tumor necrosis factor receptor superfamily, member 21)
- Tnip1 (TNFAIP3 interacting protein 1)
- Was (Wiskott-Aldrich syndrome)
- Zap70 (zeta-chain (TCR) associated protein kinase)

Gene set: MP:0002497 increased IgE level
